Organism: Homo sapiens
Source: DSigDB
Evidence: approved drug, PubChem bioassay activity

Targets (1):
- SLC12A3 (solute carrier family 12 member 3)

Compound: hydroflumethiazide
